SW1088
Homo sapiens, Harmonizome dataset CCLE Cell Line Gene CNV Profiles

Set type: cell line
Association: gene-cell line associations by copy number variation of gene across cell lines
Measurement: copy number variation by microarray

High copy number (669):
SUGCT, CENPK, PPWD1, RGS7BP, RNF180, SREK1, TRIM23, TRAPPC13, KGD4, SREK1IP1, LOC100303749, HTR1A, SHISAL2B, PIK3R1, SLC30A5, ARRDC3-AS1, ARRDC3, CENPH, CCNB1, SGTB, POLR3G, MBLAC2, LYSMD3, SLF1, LRRC70,
DIMT1, CCDC125, TAF9, RAD17, CETN3, CWC27, POU5F2, CD180, MIR2277, NR2F1-AS1, NR2F1, NLN, CDK7, ADAMTS6, IPO11, SMAD5-AS1, SLC25A48, IL9, LOC340074, CATSPER3, PITX1, MACROH2A1, C5orf24, GPR150, RFESD,
TXNDC15, MIR4461, CAMLG, PCBD2, MARVELD2, FAM81B, DDX46, KIF2A, SEC24A, LINC01554, SPATA9, GLRX, RHOBTB3, ERBIN, MIR9-2, TMEM161B-DT, TMEM161B, ELL2, SNORD138, COX7C, MIR3660, CCNH, MIR4280, RASA1, LOC389332,
ERAP2, ERAP1, CAST, LIX1, RIOK2, KIAA0825, LNPEP, PCSK1, RGMB-AS1, ENC1, TM4SF20, AGGF1, ZBED3, SNORA47, CRHBP, NEUROG1, CXCL14, TIFAB, DCANP1, SCARNA18, MIR3977, TMEM167A, XRCC4, LINC02900, ZNF366,
TENT2, CMYA5, VTRNA2-1, TGFBI, ARSK, LECT2, MIR4804, TNPO1, MIR874, MIR9-2HG, BDP1, HAPLN1, MIR4803, MAP1B, PTCD2, MRPS27, VCAN, MIR583, SMAD5, LOC100289230, CHD1, ADGRV1, RGMB, NCRUPAR, F2R,
S100Z, MYOT, F2RL2, NPY6RP, HNRNPA0, KLHL3, NSA2, GFM2, ACOT12, UBE2B, JMY, HOMER1, BTF3, FOXD1, MCTP1, OTP, ZBED3-AS1, TBCA, CDKL3, SPOCK1, RPS23, MTX3, THBS4, FER, SCAMP1,
LHFPL2, PMCHL2, JADE2, TSLP, MEF2C, MIR3661, NBPF22P, SKIC3, SKP1, WDR41, VDAC1, C5orf15, PDE8B, SMIM15, FBXL21P, PPP2CA, LINC01023, TRPC7, ERCC8, MCCC2, ZCCHC9, ANKRD34B, FAM151B, ZFYVE16, LOC644936,
CRSP8P, SERINC5, GCNT4, WNT8A, SLC25A46, FAM53C, GFRA3, REEP2, FAM13B, CDC25C, PKD2L2, F2RL1, EPB41L4A-AS2, FAM169A, UTP15, ANKRA2, TMEM171, TMEM174, ATP6AP1L, XTBD1, EPB41L4A-AS1, SNORA13, STARD4, MIR5003, BHMT2,
BHMT, ATG10, SAR1B, POC5, POLK, TCF7, ARB2A, LINC03122, NREP-AS1, EDIL3, DDX4, CARTPT, RASGRF2, MTRNR2L2, DHFR, ARSB, CDC23, KIF20A, BRD8, EGR1, TMEM232, FAM174A, LOC100289673, AP3B1, MAN2A1,
PJA2, EPB41L4A, CCDC112, PGGT1B, ANKRD31, LOC100133050, DMGDH, P4HA2, IL3, CSF2, MIER3, ACSL6, ARHGEF28, WDR36, PART1, SETD9, MIR1289-2, FSTL4, GIN1, PPIP5K2, ST8SIA4, SNHG4, SNORA74A, FCHO2, ETF1,
SNORD63, HSPA9, MINAR2, RAB9BP1, SLCO4C1, SLCO6A1, ESM1, GZMA, NUDT12, MSH3, SLC38A9, NME5, IL6ST, HMGCR, NREP, TMED7, TICAM2, TMED7-TICAM2, FEM1C, STARD4-AS1, FBXL17, ELOVL7, SSBP2, FNIP1, MIR3936HG,
PDLIM4, MIR3936, SLC22A4, RAPGEF6, IL31RA, HSPA4, MIR4633, ISOC1, ZSWIM6, ADAMTS19, MIR4460, LRRTM2, IL4, IL13, CCNI2, SEPTIN8, KIF3A, RGS5, GZMK, MACIR, GPX8, MIR449C, CDC20B, MIR449A, MIR449B,
SPZ1, AFF4, SOWAHA, LEAP2, GDF9, UQCRQ, SHROOM1, HEXB, ACTBL2, MCIDAS, CCNO, DEPDC1B, CAMK4, TSSK1B, ANKRD55, HINT1, LYRM7, ZCCHC10, CDC42SE2, YTHDC2, SLC22A5, PAM, IL5, MAP3K1, CERT1,
UBE2D2, IK, CD14, MIR3655, DND1, NDUFA2, TMCO6, WDR55, HARS2, ZMAT2, VTRNA1-1, VTRNA1-2, VTRNA1-3, HARS1, MTREX, PAIP2, ECSCR, STING1, MATR3, MIR5687, RNF138P1, SLC27A6, PLPP1, SIL1, CTNNA1,
CHSY3, NDUFAF2, RAD50, GPBP1, HSD17B4, RASA4CP, SPDYE1, DHX29, DTWD2, CKMT2, CKMT2-AS1, CXXC5, FAM170A, GAPT, SNCAIP-AS3, CARINH, IRF1, IGIP, TNFAIP8, MAST4, IQGAP2, DNAJC18, SLC23A1, MZB1, PROB1,
SPATA24, PRRC1, PHAX, SPMIP10, SEMA6A, CTXN3, SLC35A4, APBB3, PPIC, PRDM6, LOC100505841, SNCAIP, SNX24, ZNF474, ARL14EPL, PRR16, SRFBP1, FTMT, REEP5, ATG12, CDO1, SRP19, KCNN2, MEGF10, EIF4EBP3,
SRA1, DMXL1, PURA, GRAMD2B, C5orf63, MARCHF3, LMNB1, ALDH7A1, PLK2, CEP120, SNX2, HSPB3, LOX, LVRN, DCP2, CSNK1G3, FBN2, ANKHD1, ANKHD1-EIF4EBP3, PSD2, PCDHB3, PCDHB2, PCDHB1, LINC00992, SLC4A9,
EFNA5, PCDHB13, PCDHB12, PCDHB11, LOC100506895, LINC00957, MIR3943, MRPL32, PSMA2, C7orf25, STK17A, PGAM2, AEBP1, POLD2, YKT6, GCK, DBNL, MIR4649, MYL7, POLM, PURB, MIR4657, SLC12A2, PCDHB15, PCDHB14,
PCDHB19P, PCDHB18P, TYW1, OGDH, CYSTM1, PFDN1, SNORA9, SNHG15, MYO1G, SNORA5C, SNORA5A, SNORA5B, PCDHB7, PCDHB16, PCDHB4, SNX18, PCDHB5, PCDHB8, APC, PCDHAC2, PCDHAC1, PCDHA12, PCDHA13, SLC12A2-DT, DDX56,
TMED4, NPC1L1, COA1, HBEGF, NRG2, CAMK2B, ZNF608, AP3S1, MIR581, BLVRA, MRPS24, URGCP-MRPS24, URGCP, SLC25A2, TAF7, YIPF5, PPIA, H2AZ2, PCDHGB8P, PCDHGC3, PCDHGC4, PCDHGC5, UBE2D4, POLR2J4, PCDHGB6,
PCDHGA2, PCDHGA3, PCDHGA1, PCDHGA6, PCDHGA7, PCDHGA4, PCDHGA5, PCDHGA10, PCDHGA8, PCDHGB2, PCDHGB7, PCDHGA12, PCDHGB3, PCDHGA11, PCDHGB4, PCDHGA9, PCDHGB5, PCDHGB1, NACAD, FASTKD4, RAMP3, ZMIZ2, PCDHB17P, PCDHB6, PCDHB9,
PCDHB10, LOC100272216, SEPTIN7P2, RNY5, ADCY1, IGFBP3, IGFBP1, LOC729080, PCDH12, LOC100505658, SPINK1, CDC14C, HDAC3, RELL2, FCHSD1, ARAP3, DIAPH1, GNPDA1, GTF2H2C_2, GTF2H2C, RNF14, CCM2, TRIM36, ARHGAP26-AS1, SPINK9,
DELE1, NUDCD3, PCDH1, HMHB1, LINC02902, SCGB3A2, C5orf46, MCC, LINC00525, SYNPO, RBM22, DCTN4, PKD1L1-AS1, HECW1, ARHGAP26, SPINK6, SPINK14, SPINK7, MIR5197, NR3C1, NDST1, CD74, SPRY4, JAKMIP2, NDFIP1,
SUN3, C7orf57, TNS3, HUS1, SPINK13, STK32A, DPYSL3, TCOF1, RPS14, JAKMIP2-AS1, UPP1, MOCS2, LOC257396, PCDHA11, PKD1L1, MYOZ3, FBXO38, PPP2R2B-IT1, CDX1, SLC6A7, SPINK5, ARSI, CAMK2A, FST, NDUFS4,
KCTD16, IL17B, GRPEL2, PCYOX1L, HTR4, ABCA13, KDM3B, ADRB2, GABRA6, GABRB2, PDGFRB, CSF1R, HMGXB3, SLC26A2, TIGD6, ARHGEF37, CCNJL, ADRA1B, FABP6, TTC1, PWWP2A, AFAP1L1, LOC285629, COMMD10, POU4F3,
GPR151, SH3TC2, GRXCR2, C1QTNF2, CARMN, MIR143, MIR145, CSNK1A1, OCLN, PPARGC1B, SMIM3, CCNG1, NUDCD2, PELO, PLAC8L1, ZBED8, SLU7, MIR3142, PTTG1, MIR146A, PPP2R2B, ABLIM3, GABRG2, MIR548F3, SLC36A1,
SLC36A2, TCERG1, PRELID2, FAT2, SH3RF2, SAP30L, HAND1, LOC642366, LARS1, HMMR, ATP10B, MAT2B, ZNF300, ITGA2, ITGA1, MIR3141, SLC36A3, KIF4B, SAP30L-AS1

Low copy number (190):
FAS-AS1 FAS STAMBPL1 ANKRD22 IPMK LIPN CH25H ACTA2 MIR4679-2 MIR4679-1 LIPA LIPM LIPJ LIPF SPATA31A1 RNLS CTSF LIPK FAM86EP C9orf72 IFNK NSD3 PLEKHH2 AGAP6 PHF21B
CIMAP1B EQTN MOB3B SIPA1L2 MIR31HG LRRC19 ZNF483 PTGR1 SORL1 TUSC1 B3GALT2 KLLN PTEN ATAD1 CCL3L3 CCL3L1 ZAN PAPSS2 RHCE IFT74 CAAP1 PLAA LOC100506422 DMRTA1 CFL1P1
ARL17B KCNJ11 BDKRB2 SUZ12P1 LINC01239 FRMPD2B CACNB4 LINGO2 PCNX2 SLC2A9 CUBN SCAP TEK ELAVL2 IFNA5 GGT7 MTHFD1L KLHL9 MTAP LOC388692 IFNA6 IFNA13 IFNA2 IFNA22P FFAR3
MIR211 IMPA2 LOC283710 KLF13 NSMCE3 LOC100289656 WHAMMP2 NBEAL1 MTMR10 FAN1 DNAJC24 TBC1D3B NBPF10 IFNA8 REXO6P MUC20 NOTCH2NLA IFNA1 HERC2P10 HERC2P9 MIR31 PRKG1 PRKAB2 PDIA3P1 PDCD6IPP2
GOLGA6L7 HYDIN2 NPAP1 SNORD116-8 SNORD116-25 SNORD116-27 SNORD116-6 SNORD116-4 SNORD116-12 SNORD116-20 SNORD116-10 SNORD116-1 SNORD116-15 SNORD116-28 SNORD116-23 SNORD116-17 SNORD116-14 SNORD116-13 SNORD116-18 SNORD116-19 SNORD116-11 SNORD116-21 SNORD116-16 SNORD116-22 SNORD116-26
SNORD116-24 PWARSN SNORD107 SNORD64 PWAR5 SNORD108 PWAR1 SNORD115-2 SNORD115-1 SNURF SNHG14 GABRA5 TJP1 SNORD115-3 APOD CHD1L IFNE FMO5 SNORD115-42 SNORD115-45 SNORD115-44 SNORD115-47 WHAMMP3 SNORD115-37 SNORD115-33
SNORD115-30 SNORD115-24 SNORD115-25 SNORD115-26 SNORD115-28 SNORD115-34 PWAR4 SNORD115-38 SNORD115-39 SNORD115-40 SNORD115-22 SNORD115-23 SNORD115-35 SNORD115-41 SNORD115-48 SNORD115-31 SNORD115-32 GOLGA8IP SNORD116-7 SNORD116-2 SNORD116-5 SNORD116-3 SNORD116-9 SNORD116-29 GPHRB
OTUD7A ACP6 GJA8 HJV RBM8A GNRHR2 PEX11B TXNIP LINC00929 ITGA10 ANKRD34A POLR3GL LIX1L SNORD115-20 PWRN1
